Gene set: pink1
Organism: Homo sapiens
Source: Harmonizome dataset GeneRIF Biological Term Annotations
Set type: biological term
Association: gene-biological term associations from literature-supported statements describing functions of genes
Measurement: association by literature curation
PTEN induced putative kinase 1. This gene encodes a serine/threonine protein kinase that localizes to mitochondria. It is thought to protect cells from stress-induced mitochondrial dysfunction. Mutations in this gene cause one form of autosomal recessive early-onset Parkinson disease. [provided by RefSeq, Jul 2008] (NCBI Entrez Gene Database, 65018)

Genes (36):
AKT1, BAG2, BAG5, BUB1B, CDC37, DLGAP5, DNM1L, FBXO7, FOXO3, HMOX1, HTRA2, LRRK2, MARK2, MFN1, MFN2, NR2C2, PACRG, PARK7, PARL, PINK1, PMPCB, PPP3CA, PRKN, RHOT1, RHOT2,
RICTOR, SARM1, SHC1, SLC8A2, SLC8A3, SNCA, TOMM22, TOMM40, TOMM70, TRAF6, TRAP1
